# dorsolateral septum

Organism: Danio rerio
Source: Alliance of Genome Resources curated wild-type expression
Aspect: zebrafish anatomy

Portion of tissue that grows in from the dorsolateral wall of the otic vesicle, forming a dorsolateral partition between the developing anterior and posterior semicircular canals.

Genes expressed here (4):
- slc12a2 (solute carrier family 12 member 2): (Larval:Day 6, immunohistochemistry) PMID:19633174
- vcanb (versican b): (Larval:Day 4, RNA in situ) PMID:24067352; (Larval:Day 5, RNA in situ) PMID:36092694; 4 more
- vcana (versican a): (Larval:Protruding-mouth, RNA in situ) PMID:24067352; (Larval:Day 4, RNA in situ) PMID:24067352; 1 more
- atp1a1a.4 (ATPase Na+/K+ transporting subunit alpha 1a, tandem duplicate 4): (Larval:Protruding-mouth, RNA in situ) PMID:18430553

Identifier: ZFA:0001672
Parent terms: is a anatomical entity; is a portion of tissue; part of posterior semicircular canal; part of anterior semicircular canal
